sodium-independent organic anion transport
Gallus gallus, Gene Ontology annotations

The directed, sodium-independent, movement of organic anions into, out of or within a cell, or between cells, by means of some agent such as a transporter or pore.

Identifier: GO:0043252
Parent terms: is a transmembrane transport
Aspect: biological process
Evidence codes: IBA biological aspect of ancestor

Genes annotated directly: involved in, IBA (11):
MFSD10 SLCO1A2 SLCO1B1 SLCO1B3 SLCO1C1 SLCO2A1 SLCO2B1 SLCO3A1 SLCO4A1 SLCO4C1 SLCO5A1
